Organism: Escherichia coli K-12
Source: Gene Ontology annotations
Aspect: molecular function
Evidence codes: IDA direct assay; NAS non-traceable author statement

Genes annotated directly (1):
- ompA (outer membrane protein A): enables, IDA PMID:10636850

Complexes and other annotated entities (1):
- Uncharacterized yncD-DHBS outer membrane transporter complex: enables, NAS PMID:20420522

Further genes annotated to more specific terms (159):
adeP, afuC, artI, artJ, atpA, atpB, atpC, atpD, atpE, atpF, atpG, atpH, bcr, chaA, clcA, clcB, codB, copA, corA, crcB, cusA, cusB, cusC, cvrA, cyoA,
cyoB, cyoC, cyoD, cysZ, dctA, dgoT, dtpA, dtpB, dtpC, dtpD, feoB, fhuC, fhuE, fieF, fliI, fruA, frvB, frwC, fucP, gabP, galP, garP, glcA, glnH, gltP,
gltS, gntP, gntU, gudP, hcaT, hycC, hycE, hycG, hyfB, hyfD, hyfG, hyfI, kch, kdgT, kdpA, kdpB, kdpC, kdpF, kefB, kefC, kgtP, kup, lacY, lldP, lplT,
mdfA, mdtM, melB, mgtA, mhpT, mngA, mntH, mntP, motA, motB, mscK, mscL, mscM, mscS, nanT, ndh, nhaA, nhaB, nikB, nikC, nikD, nikE, nuoA, nuoB, nuoC,
nuoE, nuoF, nuoG, nuoH, nuoJ, nuoK, nuoL, nuoM, nuoN, nupC, nupG, ompF, panF, pitA, plaP, pntA, pntB, proP, putP, puuP, rcnA, rutG, satP, setA, setB,
setC, sstT, tcyJ, tdcC, tehA, tisB, tolC, trkA, trkG, trkH, uraA, xylE, yaaJ, ybaL, ybdG, ybhL, ybiO, ybjL, yccA, ydfJ, yfbS, yfeO, yidE, yjbB, yjcE,
ynaI, yneE, yrbG, zitB, zntA, zntB, znuB, znuC, zupT

GO term: monoatomic ion transmembrane transporter activity
Enables the transfer of an ion from one side of a membrane to the other.
Identifier: GO:0015075
Synonyms: ion transporter activity
Parent terms: is a transmembrane transporter activity
Child terms with annotated genes: monoatomic ion channel activity (37); monoatomic cation transmembrane transporter activity (141); monoatomic anion transmembrane transporter activity (10); active monoatomic ion transmembrane transporter activity (42)
